Organism: Mus musculus (genes given as human orthologs)
Source: Harmonizome dataset ChEA Transcription Factor Binding Site Profiles
Set type: transcription factor binding site profile
Association: gene-transcription factor binding site profile associations from low-throughput or high-throughput transcription factor functional studies
Measurement: association by data aggregation

Genes (174):
ABCA7, ABI3, ACSL4, ACTB, ADGRG1, ADORA2B, ADRA1D, AGFG1, AIFM3, AIRIM, ALX4, ANK2, ANKMY2, APOA1, ARAP1, ARC, ARF1, ARHGAP22, ARID2, ARL4D, ARL6IP5, ASGR2, B4GALNT1, BATF3, BMP2K,
C2CD2L, C9orf43, CAMKK1, CAPN1, CBFA2T3, CBLN3, CCDC120, CDC25B, CFAP157, CHST1, COL9A3, CPD, CPSF7, CRTC2, CRYM, CSTB, CTDSP2, CYC1, DAPK2, DCLK3, DNAJB2, DNM1, DYRK1B, ECE1, ECE2,
EMC9, EP300, ERCC1, EVA1B, FAM110D, FCHSD1, FGF11, FGF2, FGF21, FIGN, FZD1, GAS2L1, GATA5, GNAS, GNAT1, GNG8, GNGT2, HERPUD1, HES5, HRAS, HS6ST1, HSD17B4, HTRA1, IFITM1, IGF1,
IGFBPL1, IPO5, IRX5, ITIH3, ITIH4, KCNIP3, L3MBTL4, LAMP1, LHFPL6, LIMS2, LMO2, LSAMP, MAFB, MAG, MAPK12, MED29, MEF2C, MLEC, MMRN2, MRGPRF, MTA1, MTFP1, MTRF1L, MTSS1, MYH14,
MYOM2, NFKBIB, NR4A1, NRBP1, OBSL1, OLFM1, OTUD5, P2RX5, P4HA2, PAX3, PCGF2, PDE2A, PDGFB, PDGFRB, PER2, PHAF1, PHF1, PHF6, PLXNA4, PNPLA7, POU4F1, POU4F2, PPP1R16A, PTGER2, QTRT1,
RAB11FIP5, RBSN, RHBG, RIBC2, RNF31, RRM1, RSPH14, RTL4, RXRA, S100A1, SCT, SH2B2, SH3BP2, SIRT5, SIVA1, SLC12A4, SLC17A7, SLC25A22, SLC25A45, SLC26A11, SLC41A3, SMPDL3A, SMS, SOD1, SOX11,
SP1, SS18L1, SSH2, STXBP2, SYNC, TARBP2, TF, TFF3, THBS3, TMC8, TMCO6, TMEM54, TMUB1, TNFRSF14, TNIP2, TOP1, TREX1, TRIM62, TVP23B, UBA52, VDAC1, YIPF1, ZBP1, ZNF76

Gene list: THRA-23701648-CEREBELLUM-MOUSE
Study: PMID:23701648
